Lehman syndrome
Homo sapiens, Enrichr library Rare Diseases AutoRIF ARCHS4 Predictions

Set type: genes associated with a disease
Resource: https://amp.pharm.mssm.edu/geneshot/

Genes (200):
ABL1, ACACA, ACIN1, ADAR, ADGRL2, AFF4, AHCTF1, ANAPC1, ANKRD17, ANKRD52, ARHGAP35, ARID1A, ASCC3, ASPM, BAZ1B, BAZ2A, BIRC6, BLTP1, BLTP2, CANX, CAPRIN1, CCDC14, CDC42BPB, CDK12, CDK5RAP2,
CEP350, CKAP5, CLTC, CNOT1, CREBBP, DDX17, DDX42, DDX6, DHX9, DICER1, DIDO1, DIP2B, DMXL1, DOCK1, DST, DYNC1H1, EIF3A, EIF4B, EIF4G1, EIF4G2, EIF4G3, EP300, EP400, ERBIN, GCN1,
GTF2I, GTF3C1, HCFC1, HDLBP, HEATR1, HECTD1, HECTD4, HERC1, HERC2, HNRNPU, HNRNPUL1, HTT, HUWE1, ICE1, ILF3, INCENP, IPO5, IPO7, KAT6A, KDM1A, KDM3B, KDM4A, KDM5C, KMT2A, KMT2C,
KPNB1, KTN1, LAMC1, LARP1, LMNB1, LRBA, LRP6, MACF1, MCM3AP, MDN1, MED13, MED13L, MGA, MIB1, MKI67, MTOR, MYCBP2, NEMP1, NEO1, NF1, NFAT5, NIPBL, NONO, NR2C2, NSD1,
NSD2, NUFIP2, NUMA1, NUP153, NUP205, NUP98, PANK3, PCM1, PCNX1, PDS5A, PIK3C2A, PIP5K1A, PLCG1, POGZ, POLA1, POLE, POLR2A, PRKDC, PRPF8, PRR14L, PRRC2A, PRRC2B, PTAR1, PTK7, PTPN11,
PTPN13, PTPRS, PURB, QSER1, RABGAP1, RAD21, RALGAPB, RANBP2, RBM12, RIC1, RIF1, RNF169, SACS, SCAF8, SEC16A, SETD5, SF3B3, SFPQ, SMAD4, SMARCC1, SMC1A, SMC4, SMG1, SNRNP200, SP1,
SP3, SPAG9, SPEN, SRCAP, SRRM2, STAG1, STRN, SUPT6H, SYNCRIP, SYNE2, TAOK1, TASOR, TASOR2, TCF20, TEAD1, TENT4A, TET3, TICRR, TJP1, TMPO, TNPO1, TOP2B, TOPBP1, TPR, TRAPPC10,
TRIO, TRIP12, TRRAP, UBR4, UBR5, UBXN7, UGGT1, USP24, USP34, USP7, UTRN, VPS13D, WAPL, WDFY3, WDR26, WNK1, XPO1, XPOT, YLPM1, ZBED6, ZC3H11A, ZMYM2, ZMYM4, ZNF609, ZNF664
